CellMarker 2024
Organism: Homo sapiens
Source: Enrichr
Each entry lists marker genes of a cell type.

Memory CD8+ T Cell Undefined Human: LEF1, SATB1, GPR183, SELL, LTB, TCF7, S100A10, IL7R
Memory Stem Cell(Tscm) Undefined Human: FAS, IL2RB, CXCR3, SELL, CD28, CD27, ITGAL, IL7R
Memory T Cell Peripheral Blood Human: MYL12A, LGALS3, IL32, LGALS1, S100A6, S100A4, S100A10
Memory T Cell Skin Human: ENTPD1, ITGAE, SELL, CXCR6, CD28, KLRB1, CD3E
Merkel Cell Skin Human: SOX2, KRT18, NCAM1, KRT8, ISL1, KRT20
Mesangial Cell Fetal Kidney Human: PDGFRB, TINAGL1, COXFA4L2, GNAS, REN
Mesenchymal Cell Adrenal Gland Human: COL1A2, PDGFRB, YAP1, CXCL12, PDGFRA, PRRX1, COL6A3, DCN
Mesenchymal Cell Colon Human: COL1A1, ECM1, MMP7, SPARC, VIM, RUNX2
Mesenchymal Cell Pancreatic Islet Human: SERPINE2, INHBA, VIM, GPC6, KDELR3
Mesenchymal Cell Transformed Artery Human: WT1, HAND1, TWIST2, DLK1, FBLN5
Mesenchymal Glioblastoma Cell Brain Human: COL1A2, TGFB1, COL1A1, DAB2, S100A1, THBS1, CHI3L1
Mesenchymal Stem Cell Dental Pulp Human: NT5E, PTPRC, THY1, PROM1, CD44
Mesenchymal Stem Cell Endometrium Human: NT5E, PTPRC, CD14, THY1, CD34
Mesenchymal Stem Cell Fat Pad Human: NGFR, ITGB1, NCAM1, THY1, CD34, CD44
Mesenchymal Stem Cell Gingiva Human: ITGB1, NT5E, ITGA5, THY1, CD44
Mesenchymal Stem Cell Liver Human: ITGB1, NT5E, THY1, CD34, CD44
Mesenchymal Stem Cell Lung Human: ITGB1, ALDH1A1, VIM, THY1, ISLR, PROM1, CD44
Mesenchymal Stem Cell Meniscus Human: PTPRC, MCAM, THY1, CD34, CD44
Mesenchymal Stem Cell Periodontal Ligament Human: NGFR, PTPRC, MCAM, ITGAV, THY1, CD44
Mesenchymal Stem Cell Placenta Human: ITGA1, ITGB1, NT5E, PTPRC, MCAM, FZD9, VCAM1, CD44
Mesenchymal Stem Cell Skeletal Muscle Human: ITGB1, NT5E, PTPRC, MCAM, NCAM1, THY1, CD34, CD44
Mesenchymal Stem Cell Synovium Human: NGFR, PTPRC, KIT, PECAM1, THY1, CD34, CD44
Mesenchymal Stem Cell Tooth Human: MCAM, TFRC, CD81, ITGA6, THY1, CD24, CD34
Mesenchymal Stromal Cell Adipose Tissue Human: NGFR, NT5E, SUSD2, THY1, CD44
Mesenchymal Stromal Cell Brain Human: ITGB1, NT5E, MCAM, ITGAV, THY1, VCAM1
Mesenchymal Stromal Cell Lymph Human: NT5E, PTPRC, CD19, PECAM1, THY1, CD34, CD44
Mesenchymal Stromal Cell Nasal Concha Human: ITGB1, NT5E, CD9, CD19, CD34
Mesenchymal Stromal Cell Tonsil Human: NT5E, PTPRC, CD19, PECAM1, THY1, CD34, CD44
Monocyte Brain Human: FCGR3A, MS4A6A, CLEC12A, CD14, LYZ, ZFP36L2
Monocyte Derived Dendritic Cell Peripheral Blood Human: CST3, FCGR3A, CEACAM8, IL3RA, FCER1A, CD1C, CD33, FUT4
Monocyte Heart Human: CEBPB, FCGR3A, MRC1, PECAM1, S100A8
Monocyte Liver Human: FCGR3A, CD163, CD40, CD83, CD68, FCN1, S100A8
Monocyte Pancreas Human: TLR2, VCAN, CD68, S100A9, CD33, FCN1, S100A8
Monocyte Rectum Human: CXCL8, IL1B, IL1RN, CXCL2, LYZ, S100A8
Monocyte Soft Tissue Human: CSF1R, KYNU, TFEC, FPR3, PLA2G7, RIN2
Monocyte Undefined Human: CST3, FCGR3A, CD14, TYROBP, LYZ, CD33, FCN1
Monocyte-derived Macrophage Pancreas Human: CXCL8, CD63, MARCO, CCL3, CCL2, CD68
Motor Neuron Brain Human: SLC5A7, ALDH1A2, CHAT, PRPH, MNX1, SLC18A3
Mucosa-associated Invariant T (MAIT) Cell Peripheral Blood Human: GZMK, NCR3, KLRB1, RORC, SLC4A10, DPP4, IL7R
Multipotent Mesenchymal Stroma Cell Bone Marrow Human: NGFR, NT5E, PTPRC, CD19, THY1, CD34
